Gene list: teratocarcinoma
Species: Homo sapiens
Database: Harmonizome dataset DISEASES Text-mining Gene-Disease Association Evidence Scores
Description: A mixed germ cell tumor that is a mixture of teratoma with embryonal carcinoma, or with choriocarcinoma, or with both. (Human Disease Ontology, DOID_3305)
Set type: disease
Association: gene-disease associations from automated text-mining of biomedical literature
Measurement: association by text-mining

Genes (230):
ZFP42, FUT4, HOXA1, EPB41L4A, TESK1, APRT, NCOA3, FN1, EDF1, AFP, CLDN24, TSKS, AP2A1, HOXA3, CYP26A1, RBP2, CTNNA2, EMB, HOXB5, FGF4, NID1, MAGEA8, HLA-E, TRO, C11orf58,
LGALS7, RNF26, EVX2, SAP18, RARS1, TROAP, NANOG, AZU1, PLG, SUZ12, KDM5A, ARHGEF4, FUT9, HOXA5, ARHGEF3, RARB, SOX2, PKNOX1, BTG4, IGHV3-30, HOXD12, WNT2B, PHC1, DES, DDX4,
DIXDC1, RASIP1, RBBP7, FGF1, TTC12, GPC4, CRABP2, GBX2, SLK, ALPG, ALPP, ALPL, NUMA1, VEZF1, FOS, BCL2L10, GPC6, MAGEB2, PPP1CC, GLB1, WNT8A, RPL34, FKBP9, ST8SIA4, FKBP7,
UTY, BMP2, YY1, STX3, FKBP3, WNT8B, HLA-B, FZD1, EMP3, RHAG, FZD2, FKBP6, MAP2, LAMB1, KLF10, IFNLR1, GRIK2, RARG, STRA8, HOXB6, FOXN3, ARHGEF9, MECOM, KDM1A, DEFB104B,
HLA-A, PPP1CA, TIE1, THRA, PGK1, GATA4, HOXB3, HOXB1, PDP1, FZD8, CRIPTO, JUN, FKBP2, WNT9B, NR2C2, ENPP2, PARP1, DVL3, MALL, ASCL1, POU4F2, APEH, MNX1, GANC, GPC5,
FUCA1, MYC, CDH6, CRABP1, CDC27, PAPSS1, GRIN2C, STX4, FKBP10, GFAP, RGS1, PTN, FGF5, RRAS, MGAT5, LIF, TRDN, RAN, H4C15, H4C5, H4C12, H4C11, H4C9, H4C6, H4C1,
H4C4, H4C2, H4C3, H4C8, H4C14, GRIK4, H4C16, H4C13, GJD2, HOXB4, CREG1, PARG, ELAVL2, GAS1, GPI, NEUROD1, TEK, RARA, GPC1, NCAN, PIWIL1, SRGN, FSCN1, RUNX1, REST,
H2AC20, H2AC19, H2AC18, MFRP, NR3C1, CASP3, HPRT1, WNT11, PPP1CB, TAF8, COL10A1, NES, H2AC8, H2AC4, TP53, POU5F1B, SOX1, CPT1A, DNMT3B, CGB3, CGB8, KIT, FKBP5, DCX, SLC3A2,
CALM3, CALM2, CALM1, TF, PVALB, DCN, EREG, TNFSF8, HRAS, WNT2, SERPINB1, SRPX2, TNFRSF10A, DHDH, THBD, LRBA, ACOT7, FGF2, GJA4, APH1A, POU5F1, BMP4, B2M, WNT10A, FES,
IHH, B3GAT2, PREP, PPP4C, LRPAP1
